# chondrocyte development (GO:0002063)

Organism: Danio rerio
Source: FishEnrichr library GO Biological Process GeneRIF
Set type: genes linked to the term through PubMed papers that mention both

Genes (16):
wnt5b, shha, wnt9a, hmgcs1, wls, has2, fgf3, ptk2ab, frzb, kif5ba, 192346, fgf8a, ihha, scfd1, gpc4, gli1
